# ZNF491 (zinc finger protein 491)

Organism: Homo sapiens
Source: DoRothEA, low-confidence levels D and E
Confidence scale: A (highest, curated) to E (lowest, predicted from motifs or co-expression)

Confidence E, positive mode of regulation (150):
AAAS ABHD10 ACOX2 ANXA9 ASB16 ATG14 BBS4 BCLAF3 BPHL C17orf75 C2CD5 C3orf18 C8orf44 CAPS2 CARF CCDC180 CCDC191 CDPF1 COG1 COMMD3 COQ6 COQ7 COX15 CROT CSRNP3
CTPS2 CYB5R5 DET1 DHX57 DNMT3B ERMARD ETFBKMT EXTL2 FAHD2B FAM185A FAM218A FAM47E FANCM FECH FRS3 GLIPR1L1 GOLGA8B GTF2IRD2 GTF2IRD2B HFE HLTF HMGN3 HYKK IFT27 IVD
KLHL22 LRRC66 LYPLAL1 MAPDA MBLAC2 MFSD8 MKS1 MORN4 MRS2 MTERF2 NAPEPLD NFS1 NHLRC3 NUDT13 NUDT6 OSGEP OSGEPL1 PATZ1 PEX1 PIGB PIGO PLA2G12A POC5 PPIP5K2 PPP1R3E
PRIMPOL PRMT7 PXMP4 RAB9B RAD51D RBM45 RCOR3 RFC5 RFXAP RNF170 RWDD3 SAXO6 SCRN3 SDHAF4 SKIDA1 SKP2 SLC25A45 SLC2A11 SLC35E3 SLF2 SPIN3 STOX2 SUOX SYNJ2BP TAB1
TARBP1 TBC1D31 TCTN1 THAP6 THYN1 TMEM218 TNRC6A TNRC6C TRIM45 TRIM6 TTC8 TUBGCP5 USP40 VMAC VPS45 WDR88 XPA ZFP14 ZKSCAN3 ZKSCAN4 ZMAT1 ZNF10 ZNF18 ZNF226 ZNF30
ZNF302 ZNF345 ZNF382 ZNF391 ZNF418 ZNF429 ZNF441 ZNF449 ZNF517 ZNF530 ZNF546 ZNF554 ZNF594 ZNF596 ZNF599 ZNF606 ZNF618 ZNF641 ZNF662 ZNF682 ZNF763 ZNF789 ZNF846 ZSCAN26 ZSCAN30
